Uridine diphosphate-N-acetylglucosamine (HMDB00290)
Homo sapiens, Enrichr library HMDB Metabolites

Set type: enzymes and proteins linked to a metabolite
Resource: http://www.hmdb.ca/downloads

Genes (25):
- ALG13 (ALG13 UDP-N-acetylglucosaminyltransferase subunit)
- ALG14 (ALG14 UDP-N-acetylglucosaminyltransferase subunit)
- B3GNT1
- B3GNT2 (UDP-GlcNAc:betaGal beta-1,3-N-acetylglucosaminyltransferase 2)
- B3GNT5 (UDP-GlcNAc:betaGal beta-1,3-N-acetylglucosaminyltransferase 5)
- DPAGT1 (dolichyl-phosphate N-acetylglucosaminephosphotransferase 1)
- EXT1 (exostosin glycosyltransferase 1)
- EXT2 (exostosin glycosyltransferase 2)
- EXTL1 (exostosin like glycosyltransferase 1)
- EXTL2 (exostosin like glycosyltransferase 2)
- EXTL3 (exostosin like glycosyltransferase 3)
- GCNT2 (glucosaminyl (N-acetyl) transferase 2 (I blood group))
- GNE (glucosamine (UDP-N-acetyl)-2-epimerase/N-acetylmannosamine kinase)
- GNPTAB (N-acetylglucosamine-1-phosphate transferase subunits alpha and beta)
- HAS1 (hyaluronan synthase 1)
- HAS2 (hyaluronan synthase 2)
- HAS3 (hyaluronan synthase 3)
- MGAT2 (alpha-1,6-mannosyl-glycoprotein 2-beta-N-acetylglucosaminyltransferase)
- MGAT3 (beta-1,4-mannosyl-glycoprotein 4-beta-N-acetylglucosaminyltransferase)
- MGAT4A (alpha-1,3-mannosyl-glycoprotein 4-beta-N-acetylglucosaminyltransferase A)
- MGAT4B (alpha-1,3-mannosyl-glycoprotein 4-beta-N-acetylglucosaminyltransferase B)
- MGAT5 (alpha-1,6-mannosylglycoprotein 6-beta-N-acetylglucosaminyltransferase)
- PIGA (phosphatidylinositol glycan anchor biosynthesis class A)
- SLC35A3 (solute carrier family 35 member A3)
- UAP1 (UDP-N-acetylglucosamine pyrophosphorylase 1)
